thalassemia
Homo sapiens, Enrichr library OMIM Expanded

Set type: genes associated with a disease
Resource: http://www.omim.org/downloads

Genes (85):
- CDX2 (caudal type homeobox 2)
- STAT3 (signal transducer and activator of transcription 3)
- NCOR2 (nuclear receptor corepressor 2)
- HBD (hemoglobin subunit delta)
- JAK2 (Janus kinase 2)
- PLAG1 (PLAG1 zinc finger)
- POU2F1 (POU class 2 homeobox 1)
- CTBP1 (C-terminal binding protein 1)
- CREB1 (cAMP responsive element binding protein 1)
- NR2F1 (nuclear receptor subfamily 2 group F member 1)
- HNF1B (HNF1 homeobox B)
- DRD1 (dopamine receptor D1)
- LHCGR (luteinizing hormone/choriogonadotropin receptor)
- PTGIR (prostaglandin I2 receptor)
- NHERF1 (NHERF family PDZ scaffold protein 1)
- AKAP13 (A-kinase anchoring protein 13)
- CAV3 (caveolin 3)
- HMGA2 (high mobility group AT-hook 2)
- CSNK2A1 (casein kinase 2 alpha 1)
- APC (APC regulator of Wnt signaling pathway)
- ARHGEF4 (Rho guanine nucleotide exchange factor 4)
- PTPRU (protein tyrosine phosphatase receptor type U)
- PTPRK (protein tyrosine phosphatase receptor type K)
- IQGAP1 (IQ motif containing GTPase activating protein 1)
- PPP2CA (protein phosphatase 2 catalytic subunit alpha)
- PTPN13 (protein tyrosine phosphatase non-receptor type 13)
- VIPR1 (vasoactive intestinal peptide receptor 1)
- FOS (Fos proto-oncogene, AP-1 transcription factor subunit)
- THRA (thyroid hormone receptor alpha)
- MEN1 (menin 1)
- CTNNB1 (catenin beta 1)
- LCRB
- TFAP2A (transcription factor AP-2 alpha)
- HBB (hemoglobin subunit beta)
- GATA1 (GATA binding protein 1)
- RGS18 (regulator of G protein signaling 18)
- ADRB2 (adrenoceptor beta 2)
- CRHR1 (corticotropin releasing hormone receptor 1)
- CXCR2 (C-X-C motif chemokine receptor 2)
- PRKACA (protein kinase cAMP-activated catalytic subunit alpha)
- GNAI2 (G protein subunit alpha i2)
- LHB (luteinizing hormone subunit beta)
- HNF1A (HNF1 homeobox A)
- HBA2 (hemoglobin subunit alpha 2)
- GNAQ (G protein subunit alpha q)
- CDK1 (cyclin dependent kinase 1)
- NFKB1 (nuclear factor kappa B subunit 1)
- ADCY5 (adenylate cyclase 5)
- CEBPA (CCAAT enhancer binding protein alpha)
- JAK1 (Janus kinase 1)
- KPNA2 (karyopherin subunit alpha 2)
- ARNT (aryl hydrocarbon receptor nuclear translocator)
- DRD2 (dopamine receptor D2)
- GNAS (GNAS complex locus)
- PPARA (peroxisome proliferator activated receptor alpha)
- HBA1 (hemoglobin subunit alpha 1)
- PTK2 (protein tyrosine kinase 2)
- ADCY1 (adenylate cyclase 1)
- TSHR (thyroid stimulating hormone receptor)
- BUB1 (BUB1 mitotic checkpoint serine/threonine kinase)
- AXIN2 (axin 2)
- SMAD1 (SMAD family member 1)
- CREBBP (CREB binding lysine acetyltransferase)
- FUS (FUS DNA/RNA binding protein)
- CAV1 (caveolin 1)
- GTF2B (general transcription factor IIB)
- AHR (aryl hydrocarbon receptor)
- PIK3R1 (phosphoinositide-3-kinase regulatory subunit 1)
- AIP (AHR interacting HSP90 co-chaperone)
- RELA (RELA proto-oncogene, NF-kB subunit)
- EP300 (EP300 lysine acetyltransferase)
- ADORA2A (adenosine A2a receptor)
- CGA (glycoprotein hormones, alpha polypeptide)
- HNF4A (hepatocyte nuclear factor 4 alpha)
- HBHR (alpha-thalassemia/mental retardation syndrome, type 1)
- EGFR (epidermal growth factor receptor)
- TSHB (thyroid stimulating hormone subunit beta)
- HDAC2 (histone deacetylase 2)
- IGF1R (insulin like growth factor 1 receptor)
- ADCY2 (adenylate cyclase 2)
- OPRD1 (opioid receptor delta 1)
- CCND1 (cyclin D1)
- GIPC1 (GIPC PDZ domain containing family member 1)
- HSP90AA1 (heat shock protein 90 alpha family class A member 1)
- CSNK2A2 (casein kinase 2 alpha 2)
